Gene set: retina layer formation
Species: Danio rerio
Database: FishEnrichr library Phenotype GeneRIF Predicted zscore
Set type: genes predicted for the term from their co-expression with genes already linked to it

Genes (86):
actl6a, ajuba, akap12b, alcamb, amotl2a, arf1, aspm, ccnd1, cdkn1ca, cdt1, cemip2, cers2b, chd7, cldn5a, ctcf, ddx39ab, dla, dld, dvl2, efnb2b, elavl1a, epha4a, ephb4a, ephb4b, esco2,
etsrp, ezh2, fbl, fbn3, fgfr1a, foxd3, frem1b, fzd7a, fzd7b, gli1, gli2a, gli2b, gpc4, greb1, gspt1l, has2, hcfc1a, hdac1, hmcn2, hoxd4a, id1, igf2bp1, kdm6ba, lamb1a, lfng,
meis3, mych, ncaph, notch3, nrarpa, nucleolin, pard6gb, pax7b, plin6, ptch2, rac1a, racgap1, rad21a, rarab, rbmx, ror2, ryk, sae1, sall4, smarca4a, smo, snai1a, snu13b, sox7, ssrp1a,
tbx16, tcf3a, tdgf1, tfap2a, tnpo2a, top2a, ttk, vangl2, yap1, zbtb16a, znf503
